Kinase: WNK3 (WNK lysine deficient protein kinase 3)
Species: Homo sapiens
Database: KEA3, mentha library
Content: binding partners from mentha

Interacting proteins (9):
- CASP3 (caspase 3)
- KLHL2 (kelch like family member 2)
- KLHL3 (kelch like family member 3)
- LBX1 (ladybird homeobox 1)
- NEDD4L (NEDD4 like E3 ubiquitin protein ligase)
- REL (REL proto-oncogene, NF-kB subunit)
- TSC22D2 (TSC22 domain family member 2)
- TSC22D4 (TSC22 domain family member 4)
- UBE3A (ubiquitin protein ligase E3A)
